O-acyl-L-carnitine transmembrane transporter activity
Drosophila melanogaster, Gene Ontology annotations

Enables the transfer of O-acyl-L-carnitine from one side of a membrane to the other. O-acyl-L-carnitine is the condensation product of a carboxylic acid and carnitine and is the transport form for a fatty acid crossing the mitochondrial membrane.

Identifier: GO:0015227
Parent terms: is a quaternary ammonium group transmembrane transporter activity
Aspect: molecular function
Evidence codes: IBA biological aspect of ancestor; ISS sequence or structural similarity

Genes annotated directly (2):
- colt (congested-like trachea): enables, ISS; IBA
- MME1 (Mitochondrial Magnesium Exporter 1): enables, IBA
